GO term: ribosomal small subunit biogenesis
Species: Bos taurus
Database: Gene Ontology annotations
Description: A cellular process that results in the biosynthesis of constituent macromolecules, assembly, and arrangement of constituent parts of a small ribosomal subunit; includes transport to the sites of protein synthesis.
Identifier: GO:0042274
Synonyms: ribosomal small subunit biogenesis and assembly
Parent terms: is a ribonucleoprotein complex biogenesis; part of ribosome biogenesis
Child terms with annotated genes: ribosomal small subunit assembly (14); maturation of SSU-rRNA (50)
Aspect: biological process
Evidence codes: IBA biological aspect of ancestor; IEA electronic annotation; ISS sequence or structural similarity

Genes annotated directly (5):
- IMP3 (IMP U3 small nucleolar ribonucleoprotein 3): involved in, IEA; ISS; IBA
- LTV1 (LTV1 ribosome biogenesis factor): involved in, IEA; IBA
- RPS9 (ribosomal protein S9): involved in, ISS; IBA
- IMP4 (IMP U3 small nucleolar ribonucleoprotein 4): involved in, IEA; ISS; IBA
- RPS12 (ribosomal protein S12): involved in, ISS; IBA; IEA

Genes annotated directly: involved in, IBA (8):
- NPM1 (nucleophosmin 1)
- LOC511302 (small ribosomal subunit protein eS12)
- A0A3Q1LNV2
- RPS7 (ribosomal protein S7)
- SURF6 (surfeit 6)
- WDR36 (WD repeat domain 36)
- E1BCL3
- NOM1 (nucleolar protein with MIF4G domain 1)

Genes annotated directly: involved in, IEA; ISS (6):
RPS11, METTL17, RPS8, TBL3, RRP36, NOP56

Genes annotated directly: involved in, IEA (25):
EXOSC10, RIOK2, NOP14, NOC4L, AK6, NOB1, UTP3, RPS15, HEATR1, AATF, RPS25, RRP9, RRP7, NAT10, UTP4, PWP2, EMG1, RIOK1, DHX37, UTP20, BMS1, WDR43, UTP11, WDR3, NOP58

Genes annotated directly: involved in, ISS (17):
RPS16, RPS17, RPS6, RPS13, PDCD2, RPS27A, RPS5, RPS27, RPS19, DIMT1, KRR1, SNU13, RPS23, RPS15A, RPS24, RPS3A, UTP14A

Genes annotated directly: involved in, ISS; IEA (8):
DNTTIP2, FCF1, NGDN, PNO1, RCL1, RPS19BP1, RPS28, UTP15

Further genes annotated to more specific terms (35):
A0A3Q1LNR2, A0A3Q1LZ14, A0A3Q1MB96, ABT1, DCAF13, DDX52, E1BAT6, E1BGR6, E1BHA5, ERAL1, F1MR01, F1MUM6, KRI1, LOC107132243, MCAT, METTL15, NOA1A, NOL10, NOL11, PDCD11, POP1, RBFA, RIOK3, RPP40, RPS21,
RPSA, RRS1, SLX9, SRFBP1, TRMT112, TSR1, TSR2, UTP23, UTP6, XRCC5
